Organism: Homo sapiens
Source: GeneSigDB
Tissue: Kidney
Study organism: Human
Platform: Custom cDNA Array
Source paper: PMID 14555994, Table11

Genes (23):
ANGPTL4, C4A, CALB1, CXCL14, CYP2J2, DDX47, ENPEP, GSTA2, GSTA3, IGFBP3, KRT6A, LIF, NAT8, PDK4, PLIN2, PLOD2, RBP5, RGS1, SGK1, SLC22A8, SLC2A5, TMEM37, VEGFA

Signature: Kidney_Takahashi03_30genes_clearcell
Table 1. Relatively more highly expressed genes in clear cell RCC. Top 30 differential expressed cDNA in clear cell RCC are listed. They are significantly more highly expressed in clear cell RCC compared to all other types of kidney tumors studied by 10ÿ000 times of permutation test. Fold change indicates clear cell RCC have relatively higher expression of this fold change compared to all other types of kidney tumors studied
